WFIKKN2 (Homo sapiens): relations recorded in MSigDB transcription factor motif sets

WFIKKN2 has its expression controlled by AHR; AR; ATF6; BPTF; CREB1; FOXO1; FOXO4; GATA1; GATA4; LEF1; MAX; MEIS1; MYC; MYOD1; MYOG; NR1H4; NR2F2; NR3C1; NR6A1; PGR; RXRA; SP1; TCF3; TCF4; XBP1.
WFIKKN2 has its expression controlled by ZEB1.